DNHD1
Homo sapiens, miEAA, miRTarBase mature

microRNAs (2):
hsa-miR-218-5p, hsa-miR-22-3p
